Gene list: IC 261
Species: Homo sapiens
Database: Harmonizome dataset CTD Gene-Chemical Interactions
Link: http://ctdbase.org/detail.go?type=chem&acc=C411652
Set type: chemical
Association: gene-chemical associations by manual literature curation
Measurement: association by literature curation

Genes (7):
TP53, CELSR2, CSNK1D, CSNK1A1, MDM2, CASP3, CSNK1E
